regulation of protein catabolic process at postsynapse, modulating synaptic transmission
Homo sapiens, SynGO expert annotations, shown on human orthologs

Identifier: GO:0099576
Parent terms: under regulation of protein catabolic process at synapse, modulating synaptic transmission

Genes annotated directly (7):
- FBXO2 (F-box protein 2): (Cultured neurons, Non-neuronal tissue, Over-expression, Antibody, Confocal, Protein-protein interaction) PMID 15809437
- NEDD4 (NEDD4 E3 ubiquitin protein ligase): (Cultured neurons, RNAi / shRNA, Over-expression, Confocal, Electrophysiology, Western blot) PMID 21148011
- MDM2 (MDM2 proto-oncogene): (Cultured neurons, Non-neuronal tissue, Over-expression, Antibody, Antagonist / agonist, Confocal, IP + WB/MSMS) PMID 14642282
- RPS23P1 (ribosomal protein S23 pseudogene 1): (Cultured neurons, Intact tissue, Antibody, Over-expression, Confocal, Whole-cell patch clamp, IP + WB/MSMS, Electron Microscopy) PMID 30292394
- USP8 (ubiquitin specific peptidase 8): (Cultured neurons, RNAi / shRNA, Over-expression, Confocal, Whole-cell patch clamp, Western blot) PMID 25505317
- CDH1 (cadherin 1): (Cultured neurons, Non-neuronal tissue, RNAi / shRNA, Over-expression, Whole-cell patch clamp, Western blot) PMID 21186356
- RNF19A (ring finger protein 19A, RBR E3 ubiquitin protein ligase): (Intact tissue, Genetic transformation, Whole-cell patch clamp, Mass-spectrometry) PMID 26553645
